THEMIS+ SLC22A18+ Layer 5 Glutamatergic Neuron CL0000679
Homo sapiens, Enrichr library Azimuth Cell Types 2021

Set type: marker genes of a cell type
Resource: https://azimuth.hubmapconsortium.org/

Genes (10):
- KCNG2 (potassium voltage-gated channel modifier subfamily G member 2)
- CCBE1 (collagen and calcium binding EGF domains 1)
- EPHA6 (EPH receptor A6)
- HS3ST2 (heparan sulfate-glucosamine 3-sulfotransferase 2)
- SLC67A1 (solute carrier family 67 member 1)
- MKX (mohawk homeobox)
- GRIN3A (glutamate ionotropic receptor NMDA type subunit 3A)
- COL21A1 (collagen type XXI alpha 1 chain)
- LDLRAD4 (low density lipoprotein receptor class A domain containing 4)
- THEMIS (thymocyte selection associated)
